purine nucleoside transmembrane transporter activity
Schizosaccharomyces pombe, Gene Ontology annotations

Enables the transfer of a purine nucleoside, a purine base covalently bonded to a ribose or deoxyribose sugar, from one side of a membrane to the other.

Identifier: GO:0015211
Parent terms: is a nucleoside transmembrane transporter activity
Child terms with annotated genes: S-adenosyl-L-methionine:S-adenosyl-L-homocysteine antiporter activity (2)
Aspect: molecular function
Evidence codes: ISM sequence model

Genes annotated directly (1):
- SPOM_SPCC285.05 (purine nucleoside transmembrane transporter): enables, ISM

Further genes annotated to more specific terms (2):
pet801, pet802
